umbilical vein endothelial cell
Homo sapiens, TISSUES (Jensen lab), knowledge channel; confidence from 1 to 5

Identifier: BTO:0004296
Parent terms: is a vascular endothelial cell; part of umbilical vein endothelium
Aspect: BrendaTissueOBO

Genes annotated directly: confidence 4, UniProtKB-RC (47):
CHST2, MYLK, ANGPT2, ZRANB1, RIPK1, S1PR1, BMAL2, SKIL, NDRG1, ECE1, ABI1, ARL4A, ARL1, PDE4D, STYX, DGKE, SCARF1, FADD, AKAP12, RORA, TNFRSF25, ACE, SELE, KCNIP2, SMAD7,
CCN2, FN1, POLI, ESM1, HERPUD1, NDOR1, ANXA2, TNFAIP2, EMCN, CFLAR, VCAM1, JAG1, ZNF71, PLTP, FIBP, ECSCR, CHST1, NDST1, VWF, P4HA3, TXNDC17, ADD2
